microRNA set: beta-catenin destruction complex binding (GO:1904713)
Species: Mus musculus
Database: miEAA, GO Annotations indirect mature

microRNAs (13):
mmu-miR-384-5p, mmu-miR-205-5p, mmu-miR-34b-5p, mmu-miR-9-5p, mmu-miR-5101, mmu-miR-30d-5p, mmu-miR-181a-5p, mmu-miR-129-5p, mmu-miR-30b-5p, mmu-miR-30c-5p, mmu-miR-15a-5p, mmu-miR-30a-5p, mmu-miR-30e-5p
